# PMC5985982-FEB4-8-897-s001.xlsx-down-Symbol

Organism: Homo sapiens
Source: Enrichr library Rummagene signatures
Set type: gene sets mined from supplementary tables of open-access papers
Resource: https://rummagene.com/

Labelled down (450):
CHCHD3, MYB, DHX36, ALDH3A2, DYRK2, AKR1C2, PCGF6, MRPL32, UBE3A, SKIC8, ACTL6A, PCCA, PSMD10, ATP5MGL, IQCB1, HIGD1A, SUSD1, UBP1, EOLA2, DENND2D, SCRN1, PPAT, SMAD5, CANX, RHOBTB3,
PF4, PUM3, PRDX6, ATP1B1, PLAGL2, LARP1, KCTD10, AKR1C1, MPHOSPH9, ENPP4, STAT1, PCBD2, OTUD6B, C1QBP, SPRED1, VPS29, ITGA4, EIF5, NOAZFP, ZZZ3, RBM17, ATP5PF, PYHIN1, ACRBP, PDHA1,
MRPS33, TUBB1, RHEB, NDUFA6, CDC23, MRPL18, GRSF1, EOMES, ADA, MGLL, FEZ1, UCHL5, ACADM, ZMYM4, RABEP1, RPL11, CD9, DENND2C, PUM1, IMP3, EIF2B2, BRWD1, PF4V1, DPY19L1, RFX5,
SKP2, NSUN2, SLC35A3, RAB33A, CREB3L2, CRY1, GNPTAB, ZFAND1, TMEM14DP, EXOSC8, SMPD3, NDUFA12, NPC1, DERL1, MRPS23, YES1, CLNS1A, CKS1B, PGRMC1, HECTD1, BCOR, GNG11, CD48, AK3, AKAP11,
SRFBP1, HMG20A, NUP37, DYNC1H1, WRNIP1, BCL2, RPS5, DPY19L4, PIGK, GALK2, MRFAP1L1, RTL6, GZMM, PSMC2, CMTM5, ACAA2, CNDP2, PLCXD1, ZHX1, UBQLN1, TMED3, SLC45A3, ABHD6, FBXO5, CBFB,
MTR, SLC25A5, ARL4C, SLAMF7, ETFA, CHN2, UST, RPL22, APEX1, CD244, RPL15, PAFAH2, GLO1, PNMA1, DDX21, KLRB1, TBCA, NKTR, GOSR2, NOL11, MRFAP1, LEPROT, FUBP3, TSPYL6, ILF2,
ACAT2, LANCL1, YARS2, KLHL20, CMAS, NAP1L1, GOLT1B, CUL5, HLA-DMB, UNC50, SH2D1B, DNMT1, SNRPG, WDR36, ANAPC5, PRPSAP2, NDUFS4, RPL36A, TSPYL1, ATP5MG, POLR1C, MTIF2, ZNF22, CGGBP1, COX7C,
INPP1, CLEC2D, PDLIM1, KIFAP3, EHBP1, NRIP1, NKG7, SNAPC3, MARS2, RNF125, PWP1, SLC30A7, GUCY1A1, SLC25A15, PROS1, ADAMTS1, CD47, PER2, ANKRD46, TMTC4, RCN2, APOL3, SPATS2, EOLA1, COX17,
EIF2B1, RHOC, MAP4K5, GPR18, SCARB2, SLC7A6, SGPP1, FAM20B, ZNF451, TMEM87A, NDUFB5, RPEL1, SIDT1, CX3CR1, DNAJB9, NNT, ANKRD13C, HCST, APOL1, NIF3L1, NDFIP2, SOCS4, SLC29A1, FAM3C, SSR4,
ATP6V0A2, SEH1L, USP16, MTSS1, UPF3B, ST3GAL5, APOL4, ADGRG5, ATP2C1, PDGFD, RARS1, AKR1C3, ACYP1, RPL36AL, LPXN, ERH, ALDH6A1, KLRD1, DNM1L, METAP1, XPNPEP1, TRAPPC2, COPS8, GPD1L, CD160,
COX6C, PPA1, KLRG1, SSB, SFT2D2, IGFBP7, ZMYM6, PLRG1, CYP20A1, MRPS21, ESD, FUBP1, NSUN6, TSR1, COPS4, WDR75, CLEC1B, LAX1, VCL, ZNF664, MYCT1, KIAA1191, TRAM2, SPCS1, GFI1B,
ITGA2B, HDDC2, GIMAP7, PRMT6, FASLG, IFNG, PIGF, CA2, RUNX3, ORMDL1, CRBN, ZNF689, ACP1, COMMD3, SNRPGP15, RPL12, FNBP4, RABGGTB, HSPE1, ARHGEF3, PCNP, LRRC40, INSIG1, TMEM14C, LY9,
POP4, SLC6A16, SOD1, WEE1, MTMR12, CKAP2, TMEM126A, RAP2A, HSPA14, MMD, FBXO21, PPP3CC, ALOX15, THAP11, ANAPC10, ZCCHC17, ARV1, CD38, MRPL15, DUSP5, TGDS, TNPO2, HEG1, BBX, SLC66A3,
SAMD3, PHACTR4, BFAR, PBX3, TMEM9B, PPM1K, CDK6, AASDHPPT, KCTD6, TMEM38B, SDAD1, DDHD2, TRAM1, TOMM70, RBM3, GFOD1, TARS1, RCHY1, ARL2BP, SINHCAF, GIMAP6, YWHAH, SNTB1, CFAP161, ISOC1,
MAN2A1, THUMPD3, COX7A2P2, AGPS, CALM1, NUP160, SLC25A20, OTUD4, LIG3, COX7A2, PIGW, LPIN1, RHOF, TMEM126B, PAQR8, SH3BGRL2, NIP7, LLGL1, GZMA, MS4A7, YWHAQ, LRCH3, SRPRB, POLR2G, MLH3,
LSS, TMEM41A, RPE, APOL2, BBS2, TUBG1, RPL8, DOCK10, AKR1C4, TOMM20, BCAP29, PDCD5, MNDA, SAAL1, WWP1, MAX, CCT8, LTV1, RPL19, CHD9, CLCN3, PPP2R2B, ABCB1, MLLT11, MGAT2,
ITGB1, TMEM14EP, ADRB2, POLE3, LIMS1, VDAC3, LETMD1, LFNG, PPBP, CXCL10, CHST12, F2R, PTGDR, KLHL6, RCBTB1, CCL5, DMAC2L, TXK, BUB3, TNIK, SAXO6, GTF2H3, SH2D1A, SBK1, ELK4,
IL2RB, STK39, NUP107, PSMA5, GTF3C2, COMMD10, COG6, PDCD6IP, SMAD7, TMEM14B, ZMYND12, MCEE, VAMP8, MRPL3, ATP5PO, RMC1, GSTO1, CAVIN2, GCH1, ANKMY2, CTSC, PLAC8, PSMA3, PTGS1, GNPDA2

Study: PMC5985982
